prostatic intraepithelial neoplasia cell
Homo sapiens, Harmonizome dataset TISSUES Text-mining Tissue Protein Expression Evidence Scores

A premalignant change arising in the prostatic epithelium, regarded as the most important and most likely precursor of prostatic adenocarcinoma. The neoplasia takes the form of an intra-acinar or ductal proliferation of secretory cells with unequivocal nuclear anaplasia, which corresponds to nuclear grade 2 and 3 invasive prostate cancer. (BRENDA Tissue and Enzyme Source Ontology, BTO_0003692)

Set type: tissue
Association: protein-tissue associations from automated text-mining of biomedical literature
Measurement: association by text-mining

Genes (9):
RBL2, TOP2B, ERG, TMPRSS2, GSTP1, CDKN1B, MDM2, STAT3, AR
